GO term: DNA replication, Okazaki fragment processing
Species: Drosophila melanogaster
Database: Gene Ontology annotations
Description: The DNA metabolic process, occurring during lagging strand synthesis, by which RNA primers are removed from Okazaki fragments, the resulting gaps filled by DNA polymerization, and the ends ligated to form a continuous strand.
Identifier: GO:0033567
Parent terms: is a DNA metabolic process; part of lagging strand elongation
Child terms with annotated genes: Okazaki fragment processing involved in mitotic DNA replication (1)
Aspect: biological process
Evidence codes: IEA electronic annotation; ISS sequence or structural similarity

Genes annotated directly (1):
- Dna2 (DNA replication helicase/nuclease 2): involved in, IEA; ISS PMID:35205357

Further genes annotated to more specific terms (1):
- DNAlig1 (DNA ligase 1)
